Organism: Homo sapiens
Source: Enrichr library Rare Diseases AutoRIF ARCHS4 Predictions
Set type: genes associated with a disease
Resource: https://amp.pharm.mssm.edu/geneshot/

Genes (200):
AMBP, HPX, AFG3L2, ECHS1, HJV, VDAC2, FASTKD4, LDHD, TOMM40, ACO2, NOC2L, ETFA, MACROD1, APOC4-APOC2, POR, PCYT2, FGB, PCK2, SSNA1, SEPHS2, GOT2, HPR, UQCRC1, TEAD4, EIF4EBP1,
ALDOA, TRAP1, SLC25A5, ISOC2, COQ8A, THOP1, IPO4, MYBBP1A, PACSIN3, MRPS24, ORM2, ATAD3A, EIF3B, POLRMT, PRELID1, RPL8, MRPL24, TMEM161A, CYC1, EIF3K, GPS1, PPIA, LONP1, CCT3, MRPL12,
AKT1S1, PTGES2, MRPS34, PSMD8, TUFM, ACSM5, OGDH, COASY, PCBD1, FARSA, ECH1, MAT1A, FH, RUVBL2, PA2G4, ESRRA, SNRPB, ACAA2, PSMD3, SDHB, NAA10, MRPL28, GOT1, NUDC, DDX54,
SPR, CCT7, SLC38A3, SLC25A1, EIF6, SGTA, SERPINA4, STBD1, KEAP1, MRPL38, PRDX1, RPL29, HPN, AURKAIP1, AHCY, PES1, MRPL11, ITIH1, MAF1, CCDC86, MRPS2, APOC1, SRM, HAX1, SDHA,
APEH, AUP1, HADHB, EIF5A, POLR2E, VDAC1, PC, SHMT1, SNTA1, HIBADH, MRPL4, ADRM1, COQ9, ITIH4, FGG, ADI1, PEPD, FASTK, EIF3I, NDUFV1, TST, UQCRFS1, CHCHD10, PDHA1, ZNF768,
SERPINC1, ALDH4A1, DCXR, NDUFB10, PHYH, PRDX4, ACADVL, EPHX1, CHCHD2, LTAP1, GJB1, AGXT, BCAP31, SLC25A10, POLD2, GHITM, RCC1, IFRD2, BSG, STUB1, HSD17B10, HNRNPF, CDC37, NAXE, COX5A,
ACAT1, MRPS15, CERS2, PRMT1, CCDC124, PYCR1, PRDX6, GSTO1, IMPDH2, MLST8, MRPL41, ACOX2, CMBL, GPX4, PHB1, GAMT, PROC, AK2, STOML2, PHB2, GPT, TECR, VTN, KNG1, MDH2,
MTHFD1, EIF3G, RAD23A, PPIF, AIFM1, PGM1, DUS1L, LMAN2, POLDIP2, ACY1, HSD17B6, MRPL37, YIF1A, ATP5F1B, ASL, NME2, ATP5MC1, MFN2, C1QBP, DDT, SLC25A11, AAMP, CPB2, LSM4, CLUH

Gene set: Mitochondrial myopathy with lactic acidosis
